Organism: Homo sapiens
Source: MSigDB 2026.2.Hs, Human Phenotype Ontology

Members (8):
ALPL, CAT, COL3A1, ELANE, ITGB4, LRP4, RSPO1, TP63

Gene list: HP_PREMATURE_LOSS_OF_PERMANENT_TEETH
Premature loss of permanent teeth. Premature loss of the permanent teeth. [https://orcid.org/0000-0002-9338-3017]
Exact source: HP:0006357
